septicemia
Homo sapiens, Harmonizome dataset GeneRIF Biological Term Annotations

Systemic disease associated with the presence of pathogenic microorganisms or their toxins in the blood.. Systemic inflammatory response syndrome with a proven or suspected infectious etiology. When sepsis is associated with organ dysfunction distant from the site of infection, it is called severe sepsis. When sepsis is accompanied by HYPOTENSION despite adequate fluid infusion, it is called SEPTIC SHOCK.|The presence of pathogenic microorganisms in the blood stream causing a rapidly progressing systemic reaction that may lead to shock. Symptoms include fever, chills, tachycardia, and increased respiratory rate. It is a medical emergency that requires urgent medical attention.|Septicemia caused by pyogenic microorganisms (e.g., STAPHYLOCOCCUS; BACILLUS), resulting in the formation of secondary foci of SUPPURATION and multiple ABSCESSES.|A disease of infectious agent resulting from the presence of pathogenic microbial agents, including pathogenic viruses, pathogenic bacteria, fungi, protozoa, multicellular parasites, and aberrant proteins known as prions. These pathogens are able to cause disease in animals and/or plants. Infectious pathologies are usually qualified as contagious disease (also called communicable disease) due to their potentiality of transmission from one person or species to another.|Sepsis associated with organ dysfunction distant from the site of infection. (Experimental Factor Ontology, EFO_0001420)

Set type: biological term
Association: gene-biological term associations from literature-supported statements describing functions of genes
Measurement: association by literature curation

Genes (3):
FST HBB IL6
